Set: TG(22:1(13Z)/22:5(7Z,10Z,13Z,16Z,19Z)/24:1(15Z))
Species: Homo sapiens
Database: Harmonizome dataset HMDB Metabolites of Enzymes
Link: http://www.hmdb.ca/metabolites/HMDB51868
Set type: metabolite
Association: protein-metabolite associations by manual literature curation
Measurement: association by literature curation

Genes (34):
PNLIPRP2, APOC3, CPT1A, CD36, SLC27A1, PNLIP, CEL, PNPLA4, DGAT1, MGLL, LIPG, LIPC, APOA1, MOGAT1, PNLIPRP1, MOGAT3, CPT1B, LIPA, P4HB, MOGAT2, MTTP, LIPF, APOE, APOB, PLB1,
APOA5, PNPLA3, APOA4, LPL, LIPE, CPT2, CETP, DGAT2, CES1
